Organism: Homo sapiens
Source: Harmonizome dataset GO Biological Process Annotations 2015
Set type: biological process

Genes (15):
HCFC1, ING4, JADE1, JADE2, JADE3, KANSL1, KANSL2, KANSL3, KAT7, KAT8, MCRS1, MEAF6, OGT, PHF20, WDR5

Set: histone h4-k5 acetylation
The modification of histone H4 by the addition of an acetyl group to a lysine residue at position 5 of the histone. (Gene Ontology, GO_0043981)
Link: http://amigo.geneontology.org/amigo/term/GO:0043981
